GLI3 (GLI family zinc finger 3)
Homo sapiens, ChEA3 tissue library, breast

Content: genes co-expressed with the factor in samples of this tissue

Co-expressed genes (300):
KIAA1217, LTBP2, SETBP1, RERE, WDTC1, CIC, ANTXR1, CTSO, ACTA2, BHLHE40, TBX3, ITPR1, GASK1B, MEGF8, TIMP3, SELENON, ATF7, C4A, PCDHGB7, DENND2B, ZFP36L1, LMOD1, FRY, NTN4, CBX7,
LAMB2, ISM1, NFIC, MXRA5, GLT8D2, SKI, COL8A2, PPP1R12B, COL14A1, MYH11, THBS2, DCN, LRIG1, TSHZ3, SLIT3, PDZRN3, PCDHGC3, TCF4, COL16A1, EGR2, LTBP3, SPARCL1, DCHS1, GALNT16, RAI2,
OMD, SLC7A8, ZBTB4, SEMA5A, FBXL7, CYBRD1, NFIA, ZDHHC1, ECE1, AL049829.1, ISLR, MMP2, CDH11, SH3PXD2B, PTPRT, BTG2, TSPAN9, NDST1, EGR1, C4B, SERPING1, NISCH, KCTD12, SUN2, AK5,
SFRP2, RUNX1, SPRED2, ADAMTS5, C1RL, NFIX, MRC2, SMOC2, TIMP2, NFATC4, PER2, LUM, ZBTB7C, TMEM98, ANO1, SPARC, NOTCH3, PODN, MFAP4, AEBP1, CACNA1C, TRAK1, ARHGEF40, ARHGEF17, PCDH18,
FILIP1L, C1R, WASF2, CELSR1, H6PD, ZNF436, WDR81, CNN1, PDGFRB, AHDC1, AUTS2, ADGRA2, EFS, SCN4B, SSPN, ABL1, DNAAF9, ADD1, COL6A1, COL5A1, TGFBR3, OLFML2A, LRP1, CRTC3, HLF,
BOC, COL1A2, PLEKHA4, VAMP2, ARHGEF25, LPAR6, PLD3, PER3, ECM2, AQP1, PDGFD, MARF1, MED12, C4B_2, BBS1, HGSNAT, ZNF532, SYNPO2, OLFML2B, DPYSL3, MXRA8, GAS1, SMARCA2, A2M, ARHGAP1,
PTPRF, SORBS3, NUCB1, MRTFB, COL1A1, JUN, ZSCAN18, ATP2B4, BET1L, MATN2, CXCL12, IGF2, SLC12A4, STAT3, COL15A1, EFHD1, LPP, C1S, MEF2D, CALCOCO1, AFF3, SEMA4B, SLC22A17, PLPP1, FBLN2,
CREBBP, ZNF853, SELENOP, STK32B, EVC, APBB1, ADAMTS15, PIP5K1C, APP, CD34, PDLIM3, CLSTN2, LSP1, FIBIN, FYCO1, ADAM33, KIAA0040, CX3CL1, DGCR2, ANOS1, CPXM2, KIAA0319L, CACHD1, ARID1A, DST,
B3GNT9, MAP3K6, R3HDM2, COL5A2, OSBPL1A, SALL2, IGSF8, ANGPTL2, FXYD6, THY1, LHFPL6, RNASE4, FCGRT, EDN3, CTSK, THSD4, COL5A3, ITGB5, GLIS2, TSPOAP1, LTBP4, GPNMB, TMEM8B, ZNF608, TNS2,
MYLK, SERPINF1, LBH, TMEM131, IGF1, MCC, ADAMTS2, COL3A1, IGSF10, HEPH, ARID1B, RIN2, LRRC15, HTRA1, ENG, CLIP3, RGL1, SCAP, SNX33, ASPN, CHL1, DRC11, CLSTN1, PRRX1, FKBP9,
PHYHIP, TNC, OGN, NIBAN1, RHOB, FCGBP, PUM1, MPDZ, ZNF521, RBFOX2, ZBTB47, PALLD, SIX5, RP11-949J7.8, TMEM119, FBLN1, PHLDB1, LAMA2, SUSD6, TPP1, MAPT, ARHGEF6, GXYLT2, HSPG2, COL12A1,
ECRG4, PTPRB, NBL1, CACNA2D1, DIXDC1, BCAM, LRP10, SLC27A1, SULF1, SCARA5, CCDC80, CTIF, CYP4X1, ZCCHC24, SFRP4, FOS, EMILIN1, MAOB, SIN3B, ADAM12, CTSF, TPCN1, TNN, NCOR2, EFEMP2
